Organism: Saccharomyces cerevisiae S288C
Source: Alliance of Genome Resources disease annotations
Evidence codes: IEA electronic annotation

Associated genes (2):
- EST2 (telomerase reverse transcriptase): implicated via orthology, IEA based on TERT (Hsa)
- CTS2 (putative chitinase): marker via orthology, IEA based on CHI3L1 (Hsa)

Further genes annotated to more specific terms (18):
MSN5 RSC2 CYC8 SSA1 TEL1 RAD52 MET13 EFT2 FKH1 TOR1 MET12 SSA2 TSC11 RSC1 SSA3 TOR2 SSA4 EFT1

Disease: small cell carcinoma
A carcinoma that is an undifferentiated neoplasm composed of primitive-appearing cells.
Identifier: DOID:0050685
Synonyms: oat cell carcinoma; oat cell carcinomas; SCCL; SCLC; SCLC1; small cell carcinomas
Parent terms: is a carcinoma
Child terms with annotated genes: lung small cell carcinoma (18)
